Organism: Homo sapiens
Source: DSigDB
Evidence: kinase inhibitor profiling, Roche panel

Targets (2):
- AURKA (aurora kinase A): Ki 6.30957 nM
- AURKB (aurora kinase B): Ki 1.25893 nM

Compound: 4-anilinopyrimidine 8h
